Organism: Macaca mulatta
Source: Gene Ontology annotations
Aspect: molecular function
Evidence codes: IEA electronic annotation

Genes annotated directly (1):
- DIMT1 (DIM1 rRNA methyltransferase and ribosome maturation factor): enables, IEA

GO term: 18S rRNA (adenine(1779)-N(6)/adenine(1780)-N(6))-dimethyltransferase activity
Catalysis of the reaction: 4 S-adenosyl-L-methionine + adenine(1779)/adenine(1780) in 18S rRNA = 4 S-adenosyl-L-homocysteine + N(6)-dimethyladenine(1779)/N(6)-dimethyladenine(1780) in 18S rRNA.
Identifier: GO:0052909
Parent terms: is a rRNA (adenine-N6,N6-)-dimethyltransferase activity
